Organism: Homo sapiens
Source: Harmonizome dataset GeneSigDB Published Gene Signatures
Set type: PubMedID
Association: gene-PubMedID associations by PubMedID of publication reporting gene signature
Measurement: association by data aggregation

Genes (17):
- CFL1 (cofilin 1)
- RPS27L (ribosomal protein S27 like)
- TRIB3 (tribbles pseudokinase 3)
- DDX54 (DEAD-box helicase 54)
- COX8A (cytochrome c oxidase subunit 8A)
- AGTRAP (angiotensin II receptor associated protein)
- VSIG2 (V-set and immunoglobulin domain containing 2)
- UCHL1 (ubiquitin C-terminal hydrolase L1)
- KDELR2 (KDEL endoplasmic reticulum protein retention receptor 2)
- DVL3 (dishevelled segment polarity protein 3)
- LAMP1 (lysosome associated membrane protein 1)
- RAD50 (RAD50 double strand break repair protein)
- GALNT5 (polypeptide N-acetylgalactosaminyltransferase 5)
- ID1 (inhibitor of DNA binding 1)
- SLC2A10 (solute carrier family 2 member 10)
- AKR1C3 (aldo-keto reductase family 1 member C3)
- TDRD3 (tudor domain containing 3)

Gene set: 17982622-Table1
Study: PMID:17982622
Link: http://genesigdb.org/genesigdb/signaturedetail.jsp?signatureId=17982622-Table1
